# Schwann cell differentiation

Organism: Homo sapiens
Source: miEAA, miRPathDB GO Biological process mature

microRNAs (11):
hsa-miR-29a-3p hsa-miR-663a hsa-miR-126-3p hsa-miR-99a-5p hsa-miR-301a-5p hsa-miR-184 hsa-miR-5701 hsa-miR-148a-3p hsa-miR-128-1-5p hsa-miR-22-3p hsa-miR-9-5p
